cellular bud site selection
Saccharomyces cerevisiae S288C, Gene Ontology annotations

The specification of the site where a daughter cell will form, in organisms that reproduce by budding. An example of this process is found in Saccharomyces cerevisiae.

Identifier: GO:0000282
Parent terms: is a establishment of cell polarity; is a mitotic cell cycle process; part of mitotic cytokinesis
Child terms with annotated genes: axial cellular bud site selection (15); bipolar cellular bud site selection (16)
Aspect: biological process
Evidence codes: HMP high-throughput mutant phenotype; IBA biological aspect of ancestor; IEA electronic annotation; IGI genetic interaction; IMP mutant phenotype; NAS non-traceable author statement

Genes annotated directly (25):
- AFI1 (Afi1p): involved in, IMP PMID:18397879; IBA
- ARF3 (Arf family GTPase ARF3): involved in, IMP PMID:12972567
- BEM1 (phosphatidylinositol-3-phosphate-binding protein BEM1): involved in, NAS PMID:19013066
- BUD14 (protein phosphatase regulator BUD14): involved in, NAS PMID:16107882
- BUD19 (Dubious open reading frame; unlikely to encode a functional protein, based on available experimental and comparative sequence data; not conserved in closely related Saccharomyces species; 88% of ORF overlaps the verified gene RPL39; diploid mutant displays a weak budding pattern phenotype in a systematic assay): involved in, HMP PMID:11452010
- BUD25 (Bud25p): involved in, HMP PMID:11452010
- BUD26 (Dubious open reading frame; unlikely to encode a functional protein, based on available experimental and comparative sequence data; not conserved in closely related Saccharomyces species; 1% of ORF overlaps the verified gene SNU56; diploid mutant displays a weak budding pattern phenotype in a systematic assay): involved in, HMP PMID:11452010
- BUD28 (Dubious open reading frame; unlikely to encode a functional protein, based on available experimental and comparative sequence data; not conserved in closely related Saccharomyces species; 98% of ORF overlaps the verified gene RPL22A; diploid mutant displays a weak budding pattern phenotype in a systematic assay): involved in, HMP PMID:11452010
- BUD31 (U2 snRNP complex subunit BUD31): involved in, HMP PMID:11452010
- BUD32 (serine/threonine protein kinase BUD32): involved in, HMP PMID:11452010
- BUD7 (exomer complex subunit): involved in, IMP PMID:8657162
- BUD8 (Bud8p): involved in, IMP PMID:8657162
- BUD9 (Bud9p): involved in, IMP PMID:8657162
- CDC24 (Rho family guanine nucleotide exchange factor CDC24): involved in, NAS PMID:19013066; IMP PMID:7019215
- CHS5 (Chs5p): involved in, IMP PMID:16498409
- CLA4 (serine/threonine protein kinase CLA4): involved in, NAS PMID:19013066
- GLC7 (type 1 serine/threonine-protein phosphatase catalytic subunit GLC7): involved in, NAS PMID:16107882
- HKR1 (Hkr1p): involved in, IMP PMID:8550469; IBA
- MSB2 (Msb2p): involved in, IBA
- STE20 (mitogen-activated protein kinase kinase kinase kinase STE20): involved in, HMP PMID:11452010
- THP1 (Thp1p): involved in, HMP PMID:11452010
- TPM2 (tropomyosin TPM2): involved in, IMP PMID:7844152
- YCK1 (serine/threonine protein kinase YCK1): acts upstream of or within, IGI with YCK2 PMID:10198058 | involved in, IEA
- YCK2 (serine/threonine protein kinase YCK2): acts upstream of or within, IGI with YCK1 PMID:10198058 | involved in, IEA
- YOR300W: involved in, HMP PMID:11452010

Complexes and other annotated entities (2):
- BUD14-GLC7 phosphatase complex: involved in, NAS PMID:16107882
- CLA4-BEM1-CDC24 polarity complex: involved in, NAS PMID:19013066

Further genes annotated to more specific terms (23):
ATC1, AXL1, AXL2, BUD2, BUD3, BUD4, BUD5, BUD6, ERV14, MYO3, MYO5, NBA1, NIS1, PAN1, PEA2, PEF1, RAX1, RAX2, RGA1, RSR1, SPA2, SPH1, VRP1
